Transcription factor: TSC22D1 (TSC22 domain family member 1)
Species: Homo sapiens
Database: ChEA3 tissue library, lung
Content: genes co-expressed with the factor in samples of this tissue

Co-expressed genes (300):
CAPZA2, TMEM205, BEX4, POLR2G, ST7, FAM32A, AIG1, ARL2, BEX3, ZG16B, COXFA4, OCIAD2, TMEM230, ARMCX6, SKP1, SAA1, DAD1, RCHY1, IFITM3, UQCR11, TCEAL8, GTF3C6, ATP6V0E1, SAA2, ANAPC13,
RAB38, ABITRAM, WDR83OS, ZFAND2A, PDCD6, BUD31, SFT2D1, ACY3, HIKESHI, SDCBP, MPC1, NDUFB9, CTB-102L5.4, ARL4A, FAM187A, CRYL1, LYRM1, DUSP23, NDUFA13, COA3, RP11-111K18.1, SAA2-SAA4, ADIRF, GPX4, STAG3L4,
TCEAL1, C11orf58, SMIM7, DNAJC15, BSCL2, SLC67A1-AS, SIRAL1, SDHD, BEX2, TNNI3, RP11-208G20.2, TCEAL9, SBDS, TFPT, C7orf25, MT-CYB, PSPHP1, STYXL1, THYN1, VCF2, WASHC3, TMEM70, SMYD3, TMEM14C, PSMG3,
FTH1P15, SNRPC, SEPTIN7, TRAPPC2B, QDPR, NNMT, ACP1, NDUFC1, TMSB4XP2, DEFB1, HSBP1, H3-3B, UNC50, CETN2, PSMA2, MRPL36, MRPL27, TMEM60, PFDN1, RPL7P32, EVA1C, UBE2V1, LGALSL, MDP1, KCTD14,
SLC35A1, NUDT16L2P, AC024592.12, MKKS, PSMB1, DRC11, VAPA, NOP16, NT5C3AP1, PARK7, EXOSC4, GET1, NT5C3A, PPIAP21, RP11-646D13.1, DBNDD2, CASP4, FAM27B, PEX3, IFTAP, NEDD8, BLVRA, AC007229.3, NDUFA1, RAMP1,
SERF2, NIPSNAP3A, BUD23, RPL7P6, CDA, ANKRD13C-DT, RPL7P44, CGRRF1, REXO2, PRDX5, PDCD10, DNAAF11, ISCA2, TH, LYPLAL1, RAB31, ST20, SRPRB, MRPL32, ATG4AP1, EIF4EBP3, ZFAND1, RPL36AP45, VTI1B, TMEM147,
VKORC1, CH17-13I23.3, C18orf32, SRP14, ACSM6, SELENOW, C1GALT1C1, MAD2L1BP, CD163L1, ADORA2B, SWI5, ZSCAN16, NAA20, ZNF706, ACOT13, GGCT, TMEM255B, NMI, COMMD7, RPP40, PAK1IP1, TMEM219, LSM1, ADAT2, SLC35G2,
GLA, MICOS13, C11orf52, LY6G5C, PSMA1, ZNF385D, MRPL22, ZNF271P, PPCS, EIF6, TMED1, ECH1, MTHFS, PCMT1, SDHAF3, SVIP, RP11-270C12.3, NDUFA5, DYNLL1, ZP3, RP11-490K7.4, BAD, PHLDA2, SNAP23, MTIF3,
ARHGAP18, STEAP1B, ATRAID, MRPS24, RP11-240B13.2, BABAM2, TXNL1, NDUFAF4, RP11-728C8.1, CCT6A3P, CAMTA1, MRPL13, NDUFB6, HSBP1L1, MRPS18A, TPTE2P6, PSME2, MRPL50, ARPC1B, DYNLRB1, ANAPC11, WFDC3, SPCS2, STARD3NL, PLA2G12A,
TRAPPC4, BEX5, TRAPPC13, UBE2E3, PMS2P10, ZPBP2, PET100, POP4, C14orf119, SUMO1, UCHL3, RHEB, ATP5PO, PIP4P2, ZNG1B, COPS8, YAE1, NOSIP, RP11-544M22.13, NGDN, ZNF22, CPVL, CFAP298, RP11-318K12.3, FUNDC2,
RP11-673C5.1, NMNAT3, CDH9, PSENEN, PDZK1IP1, WASH4P, CAVIN2, NUBP1, MRPL54, IL13RA2, RP11-391L3.5, WHR1, UQCC4, SCOC, SNCG, IFT88, TNFRSF6B, PSMB9, RP11-1223D19.1, BANF1, SIRT3, ZFYVE21, ARL16, TGDS, ESAM,
MGST2, CETN4P, VAMP8, SLC18A2, MGLL, MCEE, MKS1, SAA4, NDUFA6, PSMD10, MRPL34, TAF9, RP13-512J5.1, CFAP161, FBXO4, TTC29, MRPL15, ECE2, COMMD9, TIMM21, SDHAF2, EEF1E1, CALM2, ETFRF1, DPY30
